Organism: Homo sapiens
Source: ChEA3 tissue library, liver
Content: genes co-expressed with the factor in samples of this tissue

Co-expressed genes (300):
AGO2, HECTD4, ALMS1, MED13L, NUP153, TAF1, NIPBL, POLQ, RIF1, KDM3B, NSD2, USP32, ATAD5, LRBA, RBM15, SON, ASXL2, USP24, RBM12B, CNOT1, POLE, CHD7, FRYL, KNTC1, LDB1,
DYRK1A, JARID2, UBR5, TANC1, GAPVD1, MDN1, CREBBP, PCNT, ZGRF1, MKI67, RANBP2, RPL7AP10, EP300, GPR52, HELLS, HIPK1, KMT2C, TATDN2P2, NSD3, SPEN, RNF144A, SMCR8, BRCA2, PPIP5K2, BMP2K,
ANAPC1, POLR1A, STXBP5, ZNF850, ANKRD17, KNOP1P2, ZNF8-ERVK3-1, UBN2, NBAS, GAB1, SPTB, USP34, FUBP1, RLIM, PIKFYVE, VPS13A, ST3GAL2, ARID2, ATAD2B, SOFU1, MFHAS1, RP11-329J18.4, EPB41, MTMR3, AC005042.2,
TMPO, XPO1, ANK1, ZNF451, ABCC5, CIT, MMS22L, PSME4, AFF1, GSE1, HERC1, USP15, ORC1, RP11-575G13.2, ZNF551, VPS13B, BIRC6, AFG2A, ZNF207, TRRAP, LARP1, RP11-381E24.1, RAPGEF2, CEP295, WRN,
RP11-174F8.1, CENPF, SLC12A6, CEP192, SPTA1, H1-4, TTF2, DHX9, NSD1, SCAF8, WNK1, SETD2, INO80, SPN, PLK4, DDX18P5, DNAJC6, GAD1, SP1, HERC2, OR7E128P, ITM2BP1, DPY19L2P1, KCNH2, USP49,
CENPE, TFRC, STRN, RP11-474L11.5, CHD4, GBGT1, HASPIN, TAF4B, SF3B3, ZNF142, BLM, PRG3, RSL24D1P8, SLC25A37, FAM53B, ASPM, RP11-366I13.3, TICRR, KMT2D, CKAP5, ZNF175, PRR14L, SEPTIN14P12, RICTOR, STIL,
BTRC, KREMEN1, TRIM67, H1-3, CTD-2566J3.2, ZNF609, EZH2, ATP6V0A2, RP13-228J13.6, SRCAP, ANKRD61, RP5-916O11.3, HK1, KNL1, TPR, DCAF16, WDHD1, NCAPG, OGT, BRWD3, EXO1, DNMT1, GPATCH2L, MGA, NUP155,
TRIP12, MCM10, NCBP3, FNIP1, KIF24, MCM4, CDC25A, RPL39P26, PDS5A, BAZ1B, SMG1P4, RP4-814D15.1, EIF4EP1, H1-5, HEATR1, CCDC14, SMCHD1, AC005730.2, SPECC1, RP11-506H20.2, PCF11, ERFE, ZNF736, GIGYF2, CCP110,
PRKDC, ITGA4, RFWD3, SMC4, PHF6, STRBP, ARID1B, DCDC2B, KAT6A, PSMD10P1, AC002400.1, RCC2, EIF3A, EPX, RHAG, BRIP1, DHX15, POMK, IFNK, H2BC14, SLC25A39P1, QTRT1P1, RP11-381E24.4, GJA1P1, FANCD2,
DTL, TCERG1, CCNT1, KIF11, TRIM33, TMED8, ASIC4, ATXN1L, NEMP1, MSH6, ATP7A, ARID1A, KATNBL1P3, ESCO2, ADD2, NLK, H2BC27P, CHST11, SLC25A21, YOD1, PAXIP1, CIP2A, PKD1P6, YLPM1, ERMAP,
CLSPN, DDHD1, LMNB1, CSNK1G2P1, CFAP77, BDP1, RP11-549L6.2, XPO4, BAZ2A, RP11-177A2.5, HSPE1P13, HSPD1P11, ZMYND8, FANCI, FBXO5, MCM8, SNX18P7, TRA2B, EP400, KIF15, H1-2, CCNF, ICAM4, ILF3, VPS13C,
POU2F1, NR2C2, ZC3H4, APOL4, NUFIP2, POLA1, TMPPE, CHRNG, UBR1, KIF14, PRG2, ZNF445, HLTF, KCTD9P1, RP11-812I20.2, RBL1, RP11-627K11.3, CHAF1A, NCAPD3, LARS1, H2AC18, ADNP2, HNRNPU, TAL1, KIT

Transcription factor: TET3 (tet methylcytosine dioxygenase 3)
